CerebellumPeduncles
Homo sapiens, Harmonizome dataset BioGPS Human Cell Type and Tissue Gene Expression Profiles

Set type: cell type or tissue
Association: gene-cell type or tissue associations by differential expression of gene across cell types and tissues
Measurement: gene expression by microarray

High expression (707):
NRXN3, SYT2, CAMK2B, MMP24, KCND2, BRSK2, ZNF576, CACNG2, ANKH, GABRA6, PTCHD1, CALN1, ALS2, DIO3, MCF2L, CDH22, NEUROD2, SCN2B, CXXC5, PICK1, PCDHA10, TMEM151B, FGF9, CRHR1, CACNA1A,
GALNT9, GRM4, ABCG4, PISD, KAZN, ADARB1, ETV1, ZNF521, BICD1, LHX1, RELN, ARHGEF10L, LPCAT4, TRMT2A, ERC1, ELAVL3, KCTD2, ZBTB7B, ARHGEF17, NTM, ADAM22, CDH15, FOXN3, SLC22A17, SAMD14,
CADM3, ABLIM1, TRAPPC14, SLC25A23, MECP2, TIAM1, TMEM51, RAX, ADAM11, NMNAT2, CHRD, C8orf33, IQSEC3, SNAP25, HPCAL1, NRXN2, MAPKBP1, WSCD2, UNC13C, NIPAL3, CIDEA, DIRAS2, NPTX1, SPTBN4, CCNI,
UBOX5, CAMKK2, NDUFA1, KIAA0513, RNF144A, PAX6, APBB1, SSTR3, SLC8A2, CDR2L, KCNK1, GAS7, DAB2IP, ATP6V1G2, KLHL3, TRAF2, NOVA1, GRM1, PPFIA4, FAT2, NEUROD1, NRIP2, CYP26B1, ZFPM2, EN2,
FGF14, KCNJ12, ZP2, GABRD, PKIB, LRCH1, MAP3K12, MTCL1, PPM1H, SLC1A6, ZIC1, CBLN1, PAK5, CACNB4, GARNL3, EXPH5, FZD7, ZHX3, ZBTB18, SEC14L4, TRIM32, BDNF, MAP6D1, OSGIN1, CELSR3,
POU5F1B, PKD1P1, KCNC1, CDR1, CALB2, GRIN2C, DGCR5, TRIM3, NDRG4, ATP2B2, CUX1, SPRY2, HPCAL4, CADPS2, NAB2, LOC399491, APBA2, DGKG, C11orf68, PPP6R2, AP3B2, RMND5A, RIMS1, KRT83, SS18L1,
PSD3, BRF1, HEXA-AS1, ATXN2, STUB1, MPP3, PITPNM1, BTBD3, CRTC1, MTUS1, GFOD2, FAM110B, NREP, SYT11, TRIM9, H2AC25, MAP1LC3B, LZTS3, RHBG, TARS2, SEPTIN4, GRAMD1B, ZNF324, KRT31, PIGZ,
CACNG4, RAB26, CTNNBIP1, SALL2, EPB41L4A, PPP2R5B, APC2, NDRG3, SLC12A5, FXR2, TRPM3, CABIN1, GRIK2, BCAN, PRKCZ, MKRN2, RIN1, PKD1, PHYHIP, MAPRE2, FABP7, RIT2, CELF1, TNFRSF25, RUNX1T1,
CLCF1, PVALB, NALF1, FLJ22184, HOMER3, SLC1A3, ZNF668, PDK2, TRMU, INPP5J, EPHB1, MAST1, CA10, PODXL2, CA8, CRTAM, CALB1, MAB21L1, PPIP5K1, CTRL, ZMAT5, GNG13, LOC100506571, PPP1R17, MGMT,
INKA2, NOX5, PLCB4, TERF2, CHN2, SLC36A1, CDC42EP4, H4C7, RBFOX2, TMEM59L, TULP1, DBP, KLF7, TTTY14, GNB5, CRY2, C14orf132, LINC00652, TEX13B, ADM2, GOLGA2P5, IGSF11, CNTN1, SNAPC2, SCN1B,
SEMA6C, KCND3, P2RX6, ZNF224, QTGAL, SSTR2, CAPN10, TSPAN9, ENO2, ATRN, SYBU, WASF3, SCRN1, MICAL2, VPS39, SNCB, TCP10L3, LOXL3, ALDOC, SRGAP2, CLSTN3, TECR, CHGB, NDRG2, H3C11,
CRYM, KCNC4, GPR12, ABHD14A, DDO, NRDE2, CST5, ZNF219, IL2RA, POLB, SH3GL2, ALKBH4, GRIA1, INPP5A, SPOCK2, FLJ11710, CSNK1E, PCYT1B, FAM131B, NCAPH2, LEP, CBX7, TIMP4, PPP1R13B, FSCN2,
TOP3A, S100A5, TEX11, FLOT1, TUBGCP4, DAO, KDM5C, HS3ST1, FAM234B, TYRO3, ST18, RNF41, ZNF205, TNPO2, TCEAL1, LCAT, ABCC8, ACTL6B, CD160, SPTB, GPRC5C, RUSC2, IGSF21, MOCS1, KMT2A,
OR1D2, HIGD1B, CAMK4, CCDC33, RUNDC3B, GNAO1, IRS4, CDKN1B, TLE2, GABBR1, CHAD, ATP1B2, DCUN1D2, MUC3A, SPTBN2, SCN2A, SFXN3, BDH1, CCDC177, DPP6, HSPB2, CACNB3, RSAD1, KCNJ3, SUMO2,
ABLIM3, TP53I11, SIRT6, MICU1, SNAP91, CHST8, RALGDS, BEGAIN, SLC8B1, KIT, BRS3, PHF20, TMEM183A, BCL7C, TSR2, PIP5K1C, RRP1, PPP4R4, BAZ1B, SH3GLB2, RXRB, CACNA2D2, FAM13C, PCBP3, TNFRSF13B,
DHPS, TSPAN5, MAGIX, PCNX2, PIK3R3, KLC2, MTSS1, GPS1, USP22, SRGAP3, PRAMEF10, RNF103, CACNG5, ARFGAP2, DHDDS, PAGR1, CACNA1G, ZNF646, PRSS3, SYNDIG1, PEX10, CYP2W1, CEND1, NSG1, GPR158,
TENM1, GOLGA7B, CELP, CCNG2, TBC1D16, SNAI1, FOXP3, BEST1, ALPP, CHRNB2, ZG16, CHD7, NEBL, NRIP3, BBC3, CA11, TONSL, RPS15, CABP2, BRD3, CHMP6, EGR4, VRTN, GCAT, JPH3,
ZNF574, APMAP, FOXH1, SAA3P, ZDHHC11, DCTN2, ACHE, JAK3, KIF26B, CHD8, ITPR1, CDK16, ACBD4, F13B, MAPT, EDF1, SDHAF1, KNDC1, DGCR8, ZSCAN32, SLC25A4, CORO2B, TIMM22, ABHD17A, SV2B,
PPP2R1A, SENP3, RUSC1, CACNA1D, ZBTB22, PDZD7, SIPA1L3, SNCAIP, UNC5B, C3orf18, CREB3, KCNE2, GPR162, NCOR2, PTCH1, MUTYH, KCNQ2, L1CAM, DNMT3L, CEACAM3, CSDC2, FBXW10B, ARMC7, PCGF3, CRMP1,
SPIN2A, FAM168A, AP1B1, MGAT3, CYP11B2, C1orf35, MYO3A, RGS11, RERE, C1QTNF3, SEZ6L2, INSM1, FGB, MAP3K13, CEBPE, GET3, CLUHP3, CLEC1B, SLC13A4, PRNP, H2AZ2, UNC13A, COX8A, VPS4A, ZIC3,
COXFA4, ATP4A, ADPRH, GNA11, PCBP4, SRCIN1, SLC2A6, PRLH, ANKRD2, MPP2, ZBTB7A, NRN1, FAM131A, TMF1, SHANK3, RNF122, IDH3G, PKD2L1, PRMT8, ACOT8, H2BC13, PPP2R5D, NPDC1, BAAT, LOC157562,
ADGRB1, ZNF536, CDH18, TMEM132A, CFL1, CLCN1, B3GNT4, SERPINA10, TTC38, PPP5C, CAMP, SLC25A22, COPS6, MYT1, EPS8L1, DTNB, PADI4, SPDEF, CLIP3, AMELY, PNMA3, AMPH, INO80D, CELF3, TMEM120B,
SOCS5, MIR9-1HG, KRT32, ALDH3A1, DCTN3, APOA4, ARHGEF25, MGLL, CTSF, RPS6KA4, DALRD3, SLC29A2, ACOT11, MYO1A, AFF3, GALNT14, KAT5, CNKSR2, ELOVL4, MAPK8IP2, KHK, NAA60, TLE5, FANCC, PGAP4,
MUC8, SYNGR1, ILRUN, THRA, DGKD, LRFN4, CIRBP, SDHA, APLP2, SLC9A5, ASTN2, OSBP2, HK1, KIF1B, APBA1, CDIPT, PTPRU, MAPK9, TBC1D17, CNNM4, FKBP6, ACYP2, C1QTNF4, PTPRA, NDST1,
ZCCHC12, C6orf136, RPS28, SLC6A2, DNM3, MYCT1, RALYL, PTGES2, MLXIPL, LY6G6D, GDF9, LDLRAP1, TMCC1, LILRB5, SURF2, SLC35G2, DTNA, SMARCC2, ABHD6, POGZ, SLIT3, ECSIT, DAGLA, FKBP4, FGFR2,
POLR2I, P2RY1, HAPLN2, DEAF1, PLEKHA6, YWHAE, FAM222A, CTBP1, GABRB2, PCGF2, TULP3, SEMA3D, IP6K1, TBC1D9B, ELMO2, TBC1D9, OSBPL2, GFOD1, CRY1, CLTA, XRCC1, VAX2, TMSB15B, MADD, TCEA2,
AIP, LONRF3, NEDD4L, LINC03124, TRAK1, CRLF2, OXCT1, AGO1, FAM168B, CNR1, TMEM62, PLCH2, RNF220, AP2A2, HOXA3, CIC, KAT6A, TTLL3, CBX5, SLC25A44, AGAP2, MRNIP, UCK1, HECTD4, RETREG2,
C10orf95, NLGN4X, ZNF212, PLEKHJ1, SH3BP1, C12orf43, SOBP, MS4A12, KIF5C, STXBP1, ADGRD2, MTHFS, TNFSF12, EIF1, DSTYK, ASPHD1, ST3GAL2, TSPYL4, DUSP26, EPN2, TAGLN3, GPR45, TRIM62, CPLX2, CASTOR3P,
PAXIP1, GOT1, CCDC85B, KYAT1, SLC12A4, NGFR, GABRB3

Low expression (191):
NUDT22, ORC4, PANK2, PDCD10, REXO2, CALCOCO2, SCFD1, SAT1, ITPRIP, PSMA4, GLB1, TMED9, IQCB1, KCMF1, TXNDC9, RRP36, TMEM260, ITGB1, TOMM34, RPL7, HDAC1, BCAS2, BZW2, PSMA6, ATIC,
ETF1, ZMAT2, ADI1, ALG5, MRPL18, ELAVL1, KLF10, VCL, CYREN, IFNGR2, UAP1, CEBPB, SQOR, CDC40, MRPS10, CARS1, PCCB, TRAPPC12, PPP2R2A, PSMA2, HMGN1, MMADHC, TBC1D2B, METTL5, SH3BGRL,
IGF2R, CDV3, BRI3, HMGCL, ZFP36L2, SELENOF, RAP1A, CDC123, CCT8, BTF3, TMEM131, YJU2B, RPSA, SNRPB2, P4HA1, PSMA3, TMEM123, ADPGK, ID3, ATP6V0E1, ENY2, EIF3M, SHC1, SSBP1, STAT1,
SCP2, TMEM243, RPS3A, PSMB1, CHURC1, PSMD6, RABGGTB, SCO1, TMED10, OSBPL8, TMCO1, WASF2, VSIR, FTSJ3, EIF2AK1, MTMR6, PSMD7, RXRA, CAPZA2, CIB1, CTPS1, SLC25A46, TIMMDC1, ACOT13, YBX3,
POMP, NECAP2, ACKR5, CAT, RPS6, TASOR2, XPC, CCDC28A, ZFAND6, AIMP1, CCDC90B, LYRM1, RAP1B, LAP3, DYNLT1, RFTN1, NUP214, DLST, BHLHE40, BIRC2, RTRAF, MTHFD1, ANAPC13, SP3, NUCB2,
VPS13C, SCPEP1, SMAD2, LSM10, PPP2R5C, PHF23, UHRF2, SRP19, NSA2, MYL12B, CSH1, BZW1, MSN, COMMD8, DCAF6, COPB1, PPCS, BET1, RWDD1, CAST, DYNC2I2, SARNP, EIF4A1, BBX, RPL6,
COA4, WDR26, CEBPZ, CUTC, DPM1, ISG15, PRPF40A, LAMTOR3, CD46, HARS2, ADH5, CLNS1A, ERLEC1, EBPL, CCNL1, KIF13B, NPM1, TNPO1, P2RY13, NEK9, ATAD1, MAPRE1, HMGB2, CBX3, NELFE,
GTPBP8, VIM, RAMAC, GNG5, AHNAK, HEXB, THSD4, MED19, CA5BP1, ANXA2, CNOT7, TRIP12, CETN2, PSMC6, SUB1, ACTN1
